resistance to chemicals: decreased (3-nitroso-2-phenylimidazo[1,2-a]pyrimidine)
Saccharomyces cerevisiae S288C, Saccharomyces Genome Database phenotype annotations

Parent terms: is a resistance to chemicals: decreased

Genes whose perturbation gives this phenotype (51):
- AAT2 (aspartate transaminase AAT2): null, homozygous diploid, competitive growth, Fitness defect score (Z-score): >4 PMID:19043571
- AHK1 (Ahk1p): null, homozygous diploid, competitive growth, Fitness defect score (Z-score): >4 PMID:19043571
- BCK1 (mitogen-activated protein kinase kinase kinase BCK1): null, homozygous diploid, competitive growth, Fitness defect score (Z-score): >4 PMID:19043571
- CDC50 (aminophospholipid translocase regulatory protein CDC50): null, homozygous diploid, competitive growth, Fitness defect score (Z-score): >4 PMID:19043571
- CKA1 (casein kinase 2 catalytic subunit CKA1): null, homozygous diploid, competitive growth, Fitness defect score (Z-score): >4 PMID:19043571
- CLA4 (serine/threonine protein kinase CLA4): null, homozygous diploid, competitive growth, Fitness defect score (Z-score): >4 PMID:19043571
- DBF2 (serine/threonine-protein kinase DBF2): null, homozygous diploid, competitive growth, Fitness defect score (Z-score): >4 PMID:19043571
- DGR2 (Dgr2p): null, homozygous diploid, competitive growth, Fitness defect score (Z-score): >4 PMID:19043571
- DIA1 (Dia1p): null, homozygous diploid, competitive growth, Fitness defect score (Z-score): >4 PMID:19043571
- ETT1 (Ett1p): null, homozygous diploid, competitive growth, Fitness defect score (Z-score): >4 PMID:19043571
- FPS1 (Fps1p): null, homozygous diploid, competitive growth, Fitness defect score (Z-score): >4 PMID:19043571
- GRE3 (trifunctional aldehyde reductase/xylose reductase/glucose 1-dehydrogenase (NADP(+))): null, homozygous diploid, competitive growth, Fitness defect score (Z-score): >4 PMID:19043571
- IRC4 (Irc4p): null, homozygous diploid, competitive growth, Fitness defect score (Z-score): >4 PMID:19043571
- JID1 (Jid1p): null, homozygous diploid, competitive growth, Fitness defect score (Z-score): >4 PMID:19043571
- KRE29 (Smc5-Smc6 complex subunit KRE29): null, heterozygous diploid, competitive growth, Fitness defect score (Z-score): >4 PMID:19043571
- MMS2 (E2 ubiquitin-conjugating protein MMS2): null, classical genetics PMID:19043571
- MRE11 (MRX complex nuclease subunit): null, classical genetics PMID:19043571
- MUS81 (Mus81p): null, homozygous diploid, competitive growth, Fitness defect score (Z-score): >4 PMID:19043571
- NTG1 (bifunctional N-glycosylase/AP lyase NTG1): null, homozygous diploid, competitive growth, Fitness defect score (Z-score): >4 PMID:19043571
- PAM16 (import motor complex subunit PAM16): null, heterozygous diploid, competitive growth, Fitness defect score (Z-score): >4 PMID:19043571
- PKC1 (protein kinase C): null, heterozygous diploid, competitive growth, Fitness defect score (Z-score): >4 PMID:19043571
- POL32 (DNA polymerase delta subunit POL32): null, homozygous diploid, competitive growth, Fitness defect score (Z-score): >4 PMID:19043571
- PSY2 (Psy2p): null, homozygous diploid, competitive growth, Fitness defect score (Z-score): >4 PMID:19043571
- RAD1 (ssDNA endodeoxyribonuclease RAD1): null, classical genetics PMID:19043571; null, homozygous diploid, competitive growth, Fitness defect score (Z-score): >4 PMID:19043571
- RAD10 (DNA repair protein RAD10): null, homozygous diploid, competitive growth, Fitness defect score (Z-score): >4 PMID:19043571
- RAD14 (DNA repair protein RAD14): null, classical genetics PMID:19043571; null, homozygous diploid, competitive growth, Fitness defect score (Z-score): >4 PMID:19043571
- RAD16 (DNA repair protein RAD16): null, classical genetics PMID:19043571
- RAD18 (E3 ubiquitin-protein ligase RAD18): null, homozygous diploid, competitive growth, Fitness defect score (Z-score): >4 PMID:19043571
- RAD2 (ssDNA endodeoxyribonuclease RAD2): null, homozygous diploid, competitive growth, Fitness defect score (Z-score): >4 PMID:19043571
- RAD4 (Rad4p): null, classical genetics PMID:19043571; null, homozygous diploid, competitive growth, Fitness defect score (Z-score): >4 PMID:19043571
- RAD5 (DNA helicase RAD5): null, classical genetics PMID:19043571; null, homozygous diploid, competitive growth, Fitness defect score (Z-score): >4 PMID:19043571
- RAD51 (recombinase RAD51): null, classical genetics PMID:19043571; null, homozygous diploid, competitive growth, Fitness defect score (Z-score): >4 PMID:19043571
- RAD54 (DNA-dependent ATPase RAD54): null, classical genetics PMID:19043571
- RAD55 (putative DNA-dependent ATPase RAD55): null, homozygous diploid, competitive growth, Fitness defect score (Z-score): >4 PMID:19043571
- RAD57 (putative DNA-dependent ATPase RAD57): null, classical genetics PMID:19043571
- RAD7 (UV-damaged DNA-binding protein RAD7): null, homozygous diploid, competitive growth, Fitness defect score (Z-score): >4 PMID:19043571
- RCY1 (Rcy1p): null, homozygous diploid, competitive growth, Fitness defect score (Z-score): >4 PMID:19043571
- REV1 (deoxycytidyl transferase): null, classical genetics PMID:19043571; null, homozygous diploid, competitive growth, Fitness defect score (Z-score): >4 PMID:19043571
- REV3 (DNA-directed DNA polymerase): null, classical genetics PMID:19043571; null, homozygous diploid, competitive growth, Fitness defect score (Z-score): >4 PMID:19043571
- REV7 (Rev7p): null, classical genetics PMID:19043571
- RPL15B (60S ribosomal protein eL15 RPL15B): null, homozygous diploid, competitive growth, Fitness defect score (Z-score): >4 PMID:19043571
- SHU1 (Shu1p): null, homozygous diploid, competitive growth, Fitness defect score (Z-score): >4 PMID:19043571
- SLT2 (mitogen-activated serine/threonine-protein kinase SLT2): null, homozygous diploid, competitive growth, Fitness defect score (Z-score): >4 PMID:19043571
- TMA46 (translation machinery-associated protein TMA46): null, homozygous diploid, competitive growth, Fitness defect score (Z-score): >4 PMID:19043571
- TRE2 (putative zinc metalloprotease): null, heterozygous diploid, competitive growth, Fitness defect score (Z-score): >4 PMID:19043571
- UBC13 (E2 ubiquitin-conjugating protein UBC13): null, classical genetics PMID:19043571
- UBI4 (ubiquitin): null, homozygous diploid, competitive growth, Fitness defect score (Z-score): >4 PMID:19043571
- VMS1 (Vms1p): null, homozygous diploid, competitive growth, Fitness defect score (Z-score): >4 PMID:19043571
- XRS2 (Xrs2p): null, classical genetics PMID:19043571
- YBR099C: null, homozygous diploid, competitive growth, Fitness defect score (Z-score): >4 PMID:19043571
- YLL032C (uncharacterized protein): null, homozygous diploid, competitive growth, Fitness defect score (Z-score): >4 PMID:19043571
